# Yersinia infection

Organism: Mus musculus
Source: miEAA, KEGG mature

microRNAs (252):
mmu-miR-3097-5p, mmu-miR-124-3p, mmu-miR-208a-5p, mmu-miR-5114, mmu-miR-3067-5p, mmu-miR-141-3p, mmu-miR-3471, mmu-miR-466i-5p, mmu-miR-142a-3p, mmu-miR-466l-3p, mmu-miR-134-5p, mmu-miR-16-5p, mmu-miR-337-3p, mmu-miR-3087-3p, mmu-let-7b-5p, mmu-miR-33-5p, mmu-miR-292a-5p, mmu-miR-1955-3p, mmu-miR-717, mmu-miR-5125, mmu-miR-741-3p, mmu-miR-296-3p, mmu-miR-3089-5p, mmu-miR-466f, mmu-miR-138-5p,
mmu-miR-216a-5p, mmu-miR-466m-5p, mmu-miR-223-3p, mmu-miR-466d-5p, mmu-miR-713, mmu-miR-7a-5p, mmu-miR-342-3p, mmu-miR-19b-3p, mmu-miR-489-3p, mmu-miR-467g, mmu-miR-669m-5p, mmu-miR-30e-5p, mmu-miR-216b-5p, mmu-miR-291a-3p, mmu-miR-122-5p, mmu-miR-338-5p, mmu-miR-190a-5p, mmu-miR-212-5p, mmu-miR-466m-3p, mmu-miR-181b-5p, mmu-miR-148a-3p, mmu-miR-466o-3p, mmu-miR-466d-3p, mmu-miR-22-3p, mmu-miR-1b-5p,
mmu-miR-140-3p, mmu-miR-182-5p, mmu-miR-3100-5p, mmu-miR-291b-3p, mmu-miR-2139, mmu-miR-3090-3p, mmu-miR-3108-5p, mmu-miR-770-3p, mmu-miR-26a-5p, mmu-miR-1199-5p, mmu-miR-29c-3p, mmu-miR-146b-5p, mmu-miR-24-3p, mmu-miR-669a-5p, mmu-miR-466c-3p, mmu-miR-878-5p, mmu-miR-329-3p, mmu-miR-34a-5p, mmu-miR-290a-5p, mmu-miR-665-3p, mmu-miR-150-5p, mmu-miR-5135, mmu-miR-466i-3p, mmu-miR-882, mmu-miR-1a-3p,
mmu-miR-362-5p, mmu-miR-106a-5p, mmu-miR-7a-2-3p, mmu-miR-302d-3p, mmu-miR-1195, mmu-miR-5129-5p, mmu-miR-466e-3p, mmu-miR-5101, mmu-miR-30c-5p, mmu-miR-340-5p, mmu-miR-669m-3p, mmu-miR-674-5p, mmu-miR-7a-1-3p, mmu-miR-203-3p, mmu-miR-673-3p, mmu-miR-302b-3p, mmu-miR-431-5p, mmu-miR-9-5p, mmu-miR-384-3p, mmu-miR-3064-5p, mmu-miR-27a-3p, mmu-miR-323-5p, mmu-miR-466n-3p, mmu-miR-449c-5p, mmu-miR-3473d,
mmu-miR-466n-5p, mmu-miR-3102-5p, mmu-miR-1306-5p, mmu-miR-10a-5p, mmu-miR-666-3p, mmu-miR-410-5p, mmu-miR-667-3p, mmu-miR-3057-3p, mmu-miR-297b-3p, mmu-miR-703, mmu-miR-34b-5p, mmu-miR-1946b, mmu-miR-326-3p, mmu-miR-297c-5p, mmu-miR-466j, mmu-miR-30d-5p, mmu-miR-29a-3p, mmu-miR-5133, mmu-miR-146a-3p, mmu-miR-339-5p, mmu-miR-15a-5p, mmu-miR-17-5p, mmu-miR-466k, mmu-miR-20b-5p, mmu-miR-539-3p,
mmu-miR-466g, mmu-miR-344f-3p, mmu-miR-3082-5p, mmu-miR-342-5p, mmu-miR-758-3p, mmu-miR-297b-5p, mmu-miR-883a-5p, mmu-miR-3095-5p, mmu-miR-466q, mmu-miR-5100, mmu-miR-298-5p, mmu-miR-466l-5p, mmu-miR-125a-5p, mmu-miR-384-5p, mmu-miR-873a-5p, mmu-miR-324-3p, mmu-miR-31-5p, mmu-miR-136-5p, mmu-miR-378a-3p, mmu-miR-425-5p, mmu-miR-669l-5p, mmu-miR-743b-3p, mmu-miR-185-5p, mmu-miR-546, mmu-miR-3081-3p,
mmu-miR-101a-3p, mmu-miR-19a-3p, mmu-miR-29b-1-5p, mmu-miR-466b-3p, mmu-miR-876-5p, mmu-miR-669e-5p, mmu-miR-3110-5p, mmu-miR-3470b, mmu-miR-467f, mmu-miR-206-3p, mmu-miR-804, mmu-miR-541-5p, mmu-miR-466f-5p, mmu-miR-669p-5p, mmu-miR-3473c, mmu-miR-495-3p, mmu-miR-205-5p, mmu-miR-1946a, mmu-miR-466p-3p, mmu-miR-214-3p, mmu-miR-669c-3p, mmu-miR-30a-5p, mmu-miR-494-3p, mmu-miR-34c-5p, mmu-miR-129-5p,
mmu-miR-3572-3p, mmu-miR-295-3p, mmu-miR-188-3p, mmu-miR-511-3p, mmu-miR-466f-3p, mmu-miR-30b-5p, mmu-miR-3085-3p, mmu-miR-3077-3p, mmu-miR-344-3p, mmu-miR-143-3p, mmu-miR-133a-3p, mmu-miR-544-5p, mmu-miR-105, mmu-miR-3068-5p, mmu-miR-10b-5p, mmu-miR-381-3p, mmu-miR-706, mmu-miR-126a-3p, mmu-miR-449b, mmu-miR-362-3p, mmu-miR-669f-3p, mmu-let-7e-5p, mmu-miR-449a-5p, mmu-miR-743b-5p, mmu-miR-144-3p,
mmu-miR-199a-3p, mmu-miR-294-3p, mmu-miR-330-5p, mmu-miR-92a-3p, mmu-miR-155-5p, mmu-miR-3097-3p, mmu-miR-450b-3p, mmu-miR-466h-5p, mmu-miR-210-3p, mmu-miR-1953, mmu-miR-200b-3p, mmu-miR-1224-5p, mmu-miR-466a-3p, mmu-miR-151-5p, mmu-miR-21a-5p, mmu-miR-3475-3p, mmu-miR-582-5p, mmu-miR-743a-3p, mmu-miR-694, mmu-miR-29b-3p, mmu-miR-103-3p, mmu-miR-106b-5p, mmu-miR-200c-3p, mmu-miR-1192, mmu-miR-3473a,
mmu-miR-7b-5p, mmu-miR-302a-3p, mmu-miR-146a-5p, mmu-miR-1197-3p, mmu-miR-669f-5p, mmu-miR-149-5p, mmu-miR-3968, mmu-miR-297a-5p, mmu-miR-367-3p, mmu-miR-1958, mmu-miR-363-5p, mmu-miR-98-5p, mmu-miR-20a-5p, mmu-miR-451a, mmu-miR-3106-5p, mmu-let-7i-5p, mmu-miR-669b-5p, mmu-miR-351-5p, mmu-miR-125b-5p, mmu-miR-470-5p, mmu-miR-199a-5p, mmu-miR-709, mmu-miR-301b-3p, mmu-miR-181a-5p, mmu-miR-450b-5p,
mmu-miR-5113, mmu-miR-509-5p
